Gene set: PMC2424193__F6
Species: Homo sapiens
Database: Harmonizome dataset PFOCR Pathway Figure Associations 2024
Description: Chemical Rescue of ΔF508-CFTR Mimics Genetic Repair in Cystic Fibrosis Bronchial Epithelial Cells (Pathway Figure Optical Character Recognition, )
Study: PMC2424193
Link: https://pfocr.wikipathways.org/figures/PMC2424193__F6.html
Set type: pathway
Association: protein-pathway associations extracted from figures in published literature
Measurement: association by literature curation

Genes (16):
CFTR HSPA4 HSPD1 IFNG IKBKE IKBKG IL10 IL4 IL6 NFKB1 PDIA3 STAT3 TNF TRA TRAF2 TRAF6
